Organism: Danio rerio
Source: Gene Ontology annotations
Aspect: biological process
Evidence codes: IBA biological aspect of ancestor; IMP mutant phenotype

Genes annotated directly (1):
- myo7aa (myosin VIIAa): acts upstream of or within, IMP PMID:37071854

Genes annotated directly: involved in, IBA (11):
c1ql1 c1ql1l2 c1ql2 c1ql3a c1ql4a cbln11 cbln12 cbln17 cbln20 si:dkeyp-110c7.4 si:dkeyp-74b6.2

Further genes annotated to more specific terms (9):
bsnb, dlg1a, dlg1b, dlg2, dlg4b, erc1a, erc1b, pclob, rims3

GO term: maintenance of synapse structure
A process that preserves the structural organistation and orientation of a synaptic cellular component such as the synaptic cytoskeleton and molecular scaffolds.
Identifier: GO:0099558
Synonyms: synaptic maintenance
Parent terms: is a cell junction maintenance; is a synapse organization
Child terms with annotated genes: maintenance of presynaptic active zone structure (5); maintenance of postsynaptic specialization structure (4)
